Rickettsia bellii OSU 85-389: curated Gene Ontology annotations
Source: UniProt-GOA
Evidence codes: ISS sequence or structural similarity

protein homodimerization activity (molecular function, GO:0042803)
- hemF (Oxygen-dependent coproporphyrinogen-III oxidase): enables, ISS
